Organism: Homo sapiens
Source: Harmonizome dataset ENCODE Transcription Factor Binding Site Profiles
Set type: transcription factor binding site profile
Association: gene-transcription factor binding site profile associations by binding of transcription factor near transcription start site of gene in cell line
Measurement: transcription factor DNA-binding by ChIP-seq

Genes (2291):
AAGAB, AAMDC, AARSD1, ABCB10, ABCB6, ABCB8, ABCE1, ABHD5, ABITRAM, ACADSB, ACAP3, ACBD3, ACOT7, ACOX1, ACOX3, ACTB, ACTN3, ACTR6, ADAM17, ADARB1, ADAT1, ADAT2, ADCK5, ADGRE5, ADK,
ADPGK, ADPRS, ADSL, AEN, AFG2A, AFMID, AGAP3, AGTRAP, AHCTF1, AHI1, AHI1-DT, AIDA, AJUBA, AK2, AK8, AKR1A1, AKT2, ALDH1B1, ALG3, ALG5, ALKBH1, ALKBH4, ALKBH8, ALMS1, AMD1,
AMDHD2, ANAPC1, ANAPC10, ANAPC2, ANAPC4, ANAPC5, ANGEL1, ANK1, ANKHD1, ANKHD1-EIF4EBP3, ANKIB1, ANKMY2, ANKRA2, ANKRD13B, ANKRD17, ANKRD30BL, ANKRD37, ANKRD42, ANKS1A, ANKS3, ANLN, ANTXR2, ANXA7, AOPEP, AP2B1,
AP3D1, AP3M1, AP4B1, AP4M1, AP5Z1, APOL2, APOM, APOO, APRT, AREL1, ARF3, ARF4, ARFGAP1, ARFGAP3, ARFRP1, ARHGAP1, ARHGAP21, ARHGAP4, ARL15, ARL16, ARL3, ARL4A, ARL8B, ARMC10, ARMC6,
ARPC4, ARPC4-TTLL3, ARRDC1-AS1, ARRDC3, ASL, ASPHD1, ASPSCR1, ATAD2, ATAD3A, ATAD3B, ATF4, ATG14, ATG2B, ATG3, ATIC, ATP5MG, ATP5PB, ATP6V0A1, ATP6V0D1, ATP6V1B2, ATP6V1C1, ATP6V1D, ATP6V1H, ATPSCKMT, ATRAID,
ATRIP, ATXN1L, ATXN7L3B, AURKA, AURKAIP1, AURKB, AXDND1, AZIN1, B3GALT4, B3GAT3, B4GALT2, BABAM2, BAG2, BANP, BARHL1, BATF2, BAX, BAZ2A, BBOF1, BBS1, BBS5, BCAT1, BCAT2, BCKDHA, BCL7A,
BCL7B, BCR, BCS1L, BDP1, BEND6, BET1L, BFAR, BICDL1, BIRC6, BKGD, BLOC1S1, BLOC1S1-RDH5, BLOC1S6, BLZF1, BMS1, BOD1, BOP1, BRD10, BRD9, BRIX1, BRMS1, BROX, BSN, BSN-DT, BTBD10,
BUD23, BUD31, BYSL, BZW2, C12orf57, C15orf40, C19orf33, C19orf48P, C1orf122, C1orf159, C1orf35, C20orf96, C21orf58, C3orf18, C4orf33, C6orf120, C6orf52, C8orf33, C8orf44, C8orf44-SGK3, C8orf58, C9orf78, CA8, CACNG3, CAD,
CAGE1, CALB1, CALR, CAMK2G, CAMTA2, CAPRIN1, CARD9, CARF, CARHSP1, CARS1, CASKIN2, CASP9, CBFA2T3, CBS, CBX3, CCAR2, CCDC121, CCDC157, CCDC24, CCDC34, CCDC57, CCDC78, CCDC85B, CCDC86, CCNA2,
CCNB1, CCND3, CCNDBP1, CCNE2, CCNF, CCNG2, CCNL1, CCNL2, CCNT2, CCT5, CCT8, CD164, CD320, CD46, CD55, CD63, CD68, CDADC1, CDC14A, CDC25A, CDC37, CDC45, CDC6, CDCA5, CDIPT,
CDK11A, CDK11B, CDK12, CDK5, CDK6, CDK7, CDK9, CDKN2C, CDT1, CEBPB, CEBPZ, CELF6, CELSR3, CENPL, CENPN, CENPO, CENPP, CENPQ, CENPT, CENPW, CEP162, CEP290, CEP295, CEP43, CEP57L1,
CEP85L, CEP95, CERCAM, CFAP119, CFAP210, CFAP221, CFAP263, CFAP298, CFAP299, CFAP410, CFAP57, CFAP58, CFAP61, CFAP65, CFAP97, CFDP1, CFL1, CHAC1, CHCHD4, CHD3, CHFR, CHLSN, CHMP1A, CHPF, CHRM1,
CHRNB2, CHTF8, CHTOP, CHUK, CIAO1, CIAPIN1, CIDECP1, CIP2A, CITED2, CKAP2L, CKB, CKS2, CLASP2, CLCN6, CLCN7, CLIC3, CLK1, CLK2, CLN3, CLPTM1, CLPTM1L, CLSPN, CLTC, CMC2, CMSS1,
CNKSR3, CNOT4, CNOT7, CNPPD1, CNPY3, CNST, CNTROB, COASY, COG5, COG7, COMMD4, COMMD9, COPA, COPE, COPRS, COPS2, COQ4, COQ6, COQ8B, COQ9, COX10, COX11, COX19, COX4I1, CPEB1,
CPEB4, CPLANE2, CPLX1, CPLX2, CPNE4, CPNE7, CPNE9, CPSF1, CPSF4, CRBN, CRCP, CREBRF, CREBZF, CRKL, CS, CSKMT, CSPP1, CSTB, CSTF1, CTDNEP1, CTNNB1, CTNS, CTR9, CTSA, CTU2,
CWC25, CWF19L1, CXorf58, CXXC1, CYB561D1, CYB5D2, CYB5R4, CYBA, CYCS, CYP51A1, DAP, DARS2, DBF4, DBR1, DCAF10, DCAF16, DCAF17, DCAF4, DCAF5, DCAF6, DCLRE1B, DCPH1, DCTN5, DDAH2, DDIAS,
DDIT3, DDOST, DDX1, DDX19A, DDX20, DDX21, DDX28, DDX31, DDX39A, DDX41, DDX46, DDX47, DDX49, DDX5, DDX51, DDX55, DENR, DFFA, DGCR2, DGCR6L, DGCR8, DHCR7, DHDDS, DHRS1, DHRS11,
DHRS13, DHX33, DHX37, DHX9, DIABLO, DIAPH1, DIMT1, DISP2, DKC1, DMTF1, DMXL1, DNAAF1, DNAAF10, DNAAF11, DNAAF2, DNAAF5, DNAAF8, DNAH7, DNAI7, DNAJB12, DNAJB14, DNAJB4, DNAJB6, DNAJC16, DNAJC2,
DNAJC25, DNAJC25-GNG10, DNAJC30, DNAJC5, DNAJC8, DNAJC9, DNAJC9-AS1, DNLZ, DNMT3A, DNMT3B, DNTTIP1, DOP1A, DOT1L, DPAGT1, DPH1, DPH2, DPH3, DPH7, DPM1, DPP7, DPP8, DPP9, DPY19L2P3, DPY19L4, DR1,
DRC2, DRC3, DRC4, DRC9, DSTYK, DTL, DTWD1, DUS2, DUS4L, DUSP14, DUT, DVL1, DXO, DYNC1I2, DYNC2I1, DYNC2I2, DYNLT1, DYRK1B, DYRK2, DYRK3, DZIP3, E2F3, E2F4, EARS2, EBNA1BP2,
ECE2, ECHDC1, ECSIT, EDC3, EDF1, EEF1A1, EEF1AKMT3, EEF1D, EEF1E1, EEF1E1-BLOC1S5, EEF2, EGFL7, EGR1, EHMT1, EIF2B1, EIF2B3, EIF2B4, EIF2B5, EIF2D, EIF2S1, EIF3E, EIF4A2, EIF4B, EIF4EBP1, EIPR1,
ELAVL3, ELOA, ELOF1, ELOVL6, ELP1, ELP2, ELP5, EMC1, EMC3, EMC4, EMC8, EME2, EMG1, EML3, EMSY, ENDOV, ENTPD5, EOLA2, EPB41, EPG5, EPHA10, EPM2A, EPN1, EPOR, ERAL1,
ERCC5, ERCC6, ERCC6L2, ERCC6L2-AS1, ERI2, ERLIN2, ESF1, ETFRF1, ETS2, EXD2, EXO1, EXOC1, EXOC2, EXOSC3, EXOSC5, EXOSC7, EXOSC8, EXTL2, F11R, FADS1, FAF1, FAHD1, FAM120B, FAM135A, FAM13B,
FAM161B, FAM222A, FAM227B, FAM24A, FAM3C, FAM53C, FAM78B, FAM89B, FANCD2, FANCE, FANK1, FARS2, FARSB, FASN, FASTKD4, FBF1, FBXL13, FBXL20, FBXL6, FBXL8, FBXL9P, FBXO22, FBXO32, FBXO36, FBXO5,
FBXW2, FBXW8, FBXW9, FCF1, FDX2, FERMT3, FERRY3, FGF2, FHL3, FIBP, FIS1, FKBP14, FKBPL, FOSB, FOSL1, FOXH1, FOXJ1, FOXJ3, FOXRED1, FPGS, FRG1, FSIP1, FUBP1, FUS, FZD1,
G6PC3, GABARAP, GABARAPL2, GABPB1, GABPB1-IT1, GALE, GALK1, GALK2, GALNS, GAR1, GARS1, GART, GAS5, GATB, GATC, GCDH, GCN1, GDAP1, GDAP2, GEMIN5, GFM1, GFPT1, GGA2, GGH, GGNBP2,
GINM1, GLB1L, GLOD4, GLT8D1, GLUL, GNAI3, GNL2, GNL3, GNL3L, GNPTG, GNS, GOLGA1, GOLGA2, GOLGA3, GOLGA4, GOLGA7, GOLGA7B, GOLT1B, GP1BB, GPAM, GPATCH1, GPATCH11, GPATCH3, GPATCH4, GPN1,
GPN2, GPRASP3, GPRIN1, GRB10, GRIN1, GRN, GRWD1, GSPT1, GTF2B, GTF2E2, GTF2H3, GTF3C4, GTF3C5, GTPBP10, GTPBP4, GUSB, H1-10, H1-10-AS1, H1-2, H1-4, H2AC11, H2AC12, H2AC13, H2AC15, H2AC17,
H2AC20, H2AC21, H2AC4, H2AC6, H2AC7, H2AC8, H2AX, H2BC11, H2BC12, H2BC13, H2BC15, H2BC17, H2BC21, H2BC4, H2BC5, H2BC7, H2BC8, H3C10, H3C12, H3C2, H3C4, H4C11, H4C12, H4C2, H4C3,
H4C5, HADHA, HADHB, HAGH, HAGHL, HAUS2, HAUS3, HAUS7, HAUS8, HBA1, HBP1, HCFC1R1, HCFC2, HCG18, HCN3, HDAC3, HDDC2, HEATR1, HEATR5A, HEATR5B, HEATR6, HECTD1, HECTD3, HEMK1, HERC3,
HERC4, HEXA, HEXA-AS1, HEXD, HEXIM1, HEXIM2, HGS, HIF1A, HIGD2A, HIP1, HIRA, HIVEP1, HM13, HMGA1, HMGCL, HMGN2, HMGN4, HMGXB3, HMGXB4, HMOX2, HNRNPA2B1, HNRNPA3, HNRNPAB, HNRNPD, HNRNPF,
HNRNPH1, HNRNPH3, HNRNPL, HNRNPU, HOXC13, HPCA, HPS1, HRH3, HSBP1, HSDL1, HSF1, HSF2BP, HSP90AB1, HSPA1L, HSPA5, HSPA8, HSPA9, HSPB1, HSPBP1, HSPD1, HSPE1, HSPE1-MOB4, HTR5A, IARS1, ICAM5,
ICE2, ICMT, ID1, IER3, IFT140, IFT172, IFT43, IFT46, IFT54, IFT56, IFT88, IGF2BP1, IGF2BP3, IGF2R, IGHMBP2, IKZF5, ILK, IMP4, INCENP, ING2, ING3, INKA2, INO80, INO80B, INO80B-WBP1,
INPP5K, INSM2, INTS7, INTS8, IPO11, IPO13, IPO4, IPPK, IQCC, IQCE, IQCH, IQCK, IQGAP3, IQUB, IRAK1, IRAK4, IREB2, IRF2BP2, ISG15, ISOC1, ITPKC, ITPR1, IVNS1ABP, IZUMO4, JADE1,
JARID2, JMJD1C, JMJD6, JUN, JUNB, KANSL2, KAT2B, KAT6A, KBTBD4, KCNAB2, KCNH2, KCNH6, KCNK5, KDM1A, KDM3A, KDM5B, KDM5C, KHDRBS1, KIAA0232, KIAA0319L, KIAA0825, KIF13A, KIF17, KIF18B, KIF20B,
KIF23, KIF2C, KIF9, KLF1, KLF16, KLF3, KLHDC4, KLHL12, KLHL17, KLHL18, KLHL21, KLHL22, KMT2A, KMT2E, KMT5B, KNOP1, KNTC1, KPNA1, KPNA2, KRIT1, KRT10, KTI12, L1CAM, LAMP1, LAMTOR2,
LAMTOR3, LAMTOR5, LARS2, LBR, LCA5L, LDHA, LDLR, LETM1, LHFPL5, LIG1, LIG3, LINC00115, LINC00273, LINC00485, LINC01547, LLPH, LMBRD2, LMLN, LOC100130950, LOC100131564, LOC100132356, LOC100133315, LOC100287042, LOC100288842, LOC100294362,
LOC100506083, LOC100506713, LOC100507557, LOC100630918, LOC148413, LOC283922, LOC389247, LOC401052, LOC440600, LOC642852, LOC644961, LOC646762, LOC646862, LOC648691, LOC652276, LOC727710, LOC728613, LOC728730, LOC728743, LOC81691, LPIN1, LPXN, LRPPRC, LRRC14, LRRC40,
LRRC45, LRRC47, LRRC57, LRRC59, LRRFIP2, LRSAM1, LRWD1, LSM14B, LSM7, LTN1, LTV1, LYAR, LYL1, LYRM4, LZIC, MACF1, MACO1, MAD2L1, MAF1, MAFG, MAFG-AS1, MAGOHB, MAK, MAK16, MALAT1,
MAN2B2, MAN2C1, MANEAL, MAP3K11, MAP3K8, MAP4K3, MAPK11, MAPK14, MAPK15, MAPK6, MAPK8IP2, MAPK8IP3, MAPKAPK5, MAPKAPK5-AS1, MARCHF8, MARCKSL1, MAT2A, MATCAP1, MATCAP2, MATR3, MAU2, MAX, MBLAC2, MBNL1, MBTD1,
MBTPS1, MCCD1, MCEE, MCFD2, MCM3, MCM4, MCM7, MCOLN1, MCRS1, MDH1, MDH2, MDN1, MED10, MED11, MED15, MED20, MED28, MED8, MEPCE, METAP1D, METTL1, METTL23, METTL26, METTL5, METTL8,
MEX3A, MFSD1, MFSD11, MGA, MIB2, MICAL2, MICALL2, MICU1, MID1IP1, MIF4GD, MIGA1, MIMS1, MINDY2, MINDY4, MIPEP, MIR106B, MIR1181, MIR1224, MIR1253, MIR1292, MIR1306, MIR132, MIR142, MIR17HG, MIR1908,
MIR212, MIR22, MIR22HG, MIR25, MIR2861, MIR3143, MIR3153, MIR3175, MIR3187, MIR3193, MIR3199-2, MIR320A, MIR3618, MIR3648-1, MIR3649, MIR3651, MIR3687-1, MIR3912, MIR3939, MIR3960, MIR4523, MIR4638, MIR4647, MIR4651, MIR4665,
MIR4727, MIR4750, MIR4754, MIR636, MIR648, MIR663A, MIR663B, MIR7-3, MIR7-3HG, MIR718, MIR93, MIS18A, MITD1, MKLN1, MLLT1, MLLT10, MMAB, MMP24, MMUT, MNT, MOB3A, MOCS3, MOK, MON2, MORN1,
MPC2, MPHOSPH10, MRGBP, MRM3, MRNIP, MRPL1, MRPL12, MRPL14, MRPL18, MRPL20, MRPL21, MRPL24, MRPL30, MRPL35, MRPL4, MRPL40, MRPL43, MRPL57, MRPL9, MRPS15, MRPS16, MRPS17, MRPS2, MRPS21, MRPS23,
MRPS34, MRRF, MRTO4, MSH4, MSTO1, MTCH1, MTDH, MTERF3, MTF1, MTFR2, MTHFD1L, MTHFD2, MTHFR, MTMR12, MTMR14, MTMR4, MTPAP, MVK, MYC, MYCBP, MYDGF, MYLIP, MYO18A, MYO19, MYO9B,
MZF1, NAA10, NAA40, NACC1, NADK2, NAGK, NAGPA, NAPA, NARF, NARS1, NASP, NAT10, NAT9, NBPF1, NBR1, NCAPG, NCBP1, NCBP2, NCDN, NCKAP5L, NCLN, NCSTN, NDC1, NDOR1, NDRG1,
NDUFA13, NDUFA5, NDUFAF4, NDUFAF5, NDUFAF7, NDUFB10, NDUFB7, NDUFS3, NDUFS7, NDUFV1, NEAT1, NEFH, NEK2, NEK7, NEK8, NEU1, NEURL2, NEUROD4, NFE2L2, NFKBIE, NGRN, NIFK, NIPA2, NIT1, NKAPD1,
NKTR, NLE1, NLN, NME1, NME1-NME2, NME3, NME7, NMNAT1, NMRAL1, NOC2L, NOC4L, NOCT, NOL10, NOL6, NOL7, NOL8, NOL9, NOLC1, NOM1, NOP10, NOP16, NOP2, NOP56, NOP9, NPAS4,
NPDC1, NPHP4, NPLOC4, NPM1, NPPB, NR1D1, NR1D2, NR4A2, NRAS, NSMCE2, NSUN2, NSUN5, NSUN6, NT5DC3, NTMT1, NUCLEOLIN, NUDT6, NUP153, NUP35, NUP50, NUP54, NUS1, NUTF2, OAT, OAZ1,
OAZ3, ODF2, OGDH, OGDHL, OGFOD3, OGT, ORAI2, ORC3, ORC6, ORMDL2, OSBPL3, OST4, OXNAD1, P2RX6P, P4HA1, PA2G4, PABPC4, PACRGL, PAFAH1B2, PAICS, PAK1IP1, PALB2, PAN3, PAN3-AS1, PANX1,
PAQR4, PARL, PARP12, PARP3, PASK, PAXBP1-AS1, PAXX, PBLD, PBRM1, PC, PCCA, PCNA-AS1, PCNT, PCNX3, PCOTH, PCSK7, PDAP1, PDCD2, PDCD2L, PDCD6, PDE12, PDE8A, PDF, PDIA4, PDIK1L,
PDK1, PDLIM5, PDSS1, PEPD, PER1, PET100, PEX1, PEX10, PEX12, PEX16, PEX19, PEX26, PEX3, PFDN2, PFDN4, PFDN5, PFKL, PFN1, PGAM5, PGRMC2, PHB2, PHOSPHO2, PHOSPHO2-KLHL23, PI4KA, PIERCE1,
PIEZO1, PIGA, PIGG, PIGT, PIGU, PIGW, PIH1D2, PIK3C3, PINX1, PIP4K2C, PITPNB, PLA2G15, PLAGL2, PLBD2, PLEKHA8, PLEKHJ1, PLK1, PLK3, PLK4, PLRG1, PMM2, PNMA1, PNO1, PNPLA2, POC5,
POFUT1, POFUT2, POLD3, POLDIP2, POLDIP3, POLE, POLG2, POLH, POLQ, POLR1A, POLR1B, POLR1E, POLR1F, POLR1G, POLR2I, POLR2L, POLR3B, POLR3C, POLR3D, POLR3G, POM121, POR, POU2F3, PPA1, PPAN,
PPAN-P2RY11, PPARGC1B, PPAT, PPIA, PPIB, PPIH, PPIL1, PPIL4, PPIL6, PPM1B, PPM1F, PPM1N, PPP1R13L, PPP1R7, PPP1R9B, PPP2R3B, PPP4R1L, PPP4R3B, PPP6R1, PPRC1, PRAME, PRCC, PRCP, PRDX1, PRDX2,
PRDX4, PRELID2, PRKAG1, PRKAR1B, PRKAR2B, PRKCB, PRKDC, PRMT1, PRMT2, PRMT3, PRPF19, PRPF31, PRR14L, PRRT2, PRSS27, PSAP, PSD4, PSEN2, PSMB1, PSMB10, PSMC2, PSMC6, PSMD13, PSMD14, PSMD3,
PSME3, PSMG1, PSMG4, PTBP3, PTCD1, PTCD3, PTDSS1, PTMA, PTPN1, PTPN11, PTPN18, PTPN23, PTRHD1, PUF60, PUM3, PUS1, PUS7, PUS7L, PUSL1, PWP1, PWP2, PXK, PXMP2, PYCR2, PYCR3,
QRICH1, QRSL1, QSOX2, QTRT1, RAB14, RAB22A, RAB27A, RAB2A, RAB34, RAB35, RAB37, RAB3IL1, RAB5A, RABGAP1L, RABGEF1, RABGGTB, RABL2A, RABL2B, RAD1, RAD23A, RAD51, RAD51AP1, RAD51C, RAD9A, RANBP1,
RAP2B, RAPGEF3, RARS2, RASA2, RAVER1, RB1CC1, RBCK1, RBFA, RBKS, RBL2, RBM15, RBM18, RBM19, RBM28, RBM3, RBM34, RBM39, RBM48, RBM6, RBSN, RCAN1, RCC1, RCC2, RCCD1, RCE1,
RCOR3, RDH10, RECQL, RECQL4, RELL2, RER1, RESP18, REST, RETREG2, REXO1, REXO2, REXO4, RFC2, RFESD, RFX3, RGL2, RHOBTB3, RHOC, RIC8A, RIF1, RIMOC1, RING1, RINT1, RIOK1, RIOK3,
RIOX2, RMC1, RMDN3, RMND1, RNASEH1, RNASEK, RNASEK-C17orf49, RNASET2, RND2, RNF114, RNF115, RNF121, RNF126, RNF139, RNF151, RNF166, RNF167, RNF2, RNF214, RNF40, RNF44, RNMT, RNPS1, RNU11, RNU12,
RNU4ATAC, ROM1, ROPN1L, RPAP1, RPIA, RPL10A, RPL11, RPL12, RPL13, RPL13A, RPL13AP5, RPL14, RPL22, RPL22L1, RPL23A, RPL23AP7, RPL24, RPL3, RPL30, RPL32, RPL35, RPL35A, RPL36, RPL37, RPL4,
RPL41, RPL7, RPLP0, RPLP1, RPLP2, RPP40, RPS12, RPS13, RPS15, RPS16, RPS19, RPS2, RPS20, RPS24, RPS26, RPS5, RPS6KB1, RPS6KC1, RPS7, RPS8, RPS9, RPSA, RPUSD2, RPUSD4, RRAGC,
RRM2, RRN3P3, RRP1, RRP12, RRP15, RRP1B, RRP8, RRP9, RSAD1, RSBN1, RSBN1L, RSF1, RSL1D1, RSL24D1, RSPH3, RSRC2, RSRP1, RTF1, RTF2, RTN2, RTN4, RTN4IP1, RUNDC1, RUNDC3A, RWDD1,
RXYLT1, S100A13, S100PBP, SACK1D, SACK1E, SAMSN1, SAP30, SAR1B, SARM1, SARNP, SASS6, SCAMP3, SCAMP5, SCAP, SCARNA2, SCFD2, SCG3, SCLT1, SCN3B, SCO2, SCRIB, SCRT1, SCRT2, SDAD1, SDE2,
SEC11A, SEC14L5, SEC22B, SEC22C, SEC31A, SECISBP2L, SELENOH, SELENOS, SELENOT, SEPT5-GP1BB, SERBP1, SERTAD2, SESN1, SETD1B, SETD2, SETD6, SEZ6, SEZ6L2, SF3A1, SF3A2, SF3A3, SFPQ, SFXN2, SGO1, SGSM2,
SGTA, SGTB, SH3BGR, SHARPIN, SHCBP1, SHPK, SHQ1, SIAH1, SIRAL1, SIRAL2, SIRT3, SIX5, SKA3, SKIC8, SKP1, SKP2, SLBP, SLC12A2, SLC12A9, SLC19A1, SLC1A5, SLC25A1, SLC25A10, SLC25A11, SLC25A14,
SLC25A15, SLC25A16, SLC25A22, SLC25A38, SLC25A4, SLC25A40, SLC25A46, SLC25A51, SLC27A1, SLC2A1, SLC2A3, SLC2A4, SLC30A1, SLC30A7, SLC33A2, SLC35A2, SLC35A5, SLC35B2, SLC35E1, SLC35F2, SLC35H1, SLC36A1, SLC38A10, SLC38A12, SLC38A2,
SLC38A5, SLC38A7, SLC39A11, SLC39A3, SLC39A6, SLC3A2, SLC4A2, SLC50A1, SLC52A2, SLC5A6, SLC61A1, SLC6A6, SLC6A9, SLC71A1, SLC7A5P1, SLC7A6, SLC9A1, SLCO4A1, SLF1, SLF2, SLIRP, SLX9, SMARCC1, SMCR8, SMG5,
SMIM11, SMIM5, SMPD2, SMYD2, SMYD5, SNAI1, SNAP23, SNAP25, SNAP29, SNAPC5, SNHG1, SNHG12, SNHG15, SNHG29, SNHG3, SNHG32, SNHG4, SNHG5, SNHG6, SNHG7, SNHG9, SNORA10, SNORA14B, SNORA16A, SNORA17A,
SNORA17B, SNORA44, SNORA50C, SNORA52, SNORA57, SNORA6, SNORA61, SNORA64, SNORA65, SNORA67, SNORA70, SNORA78, SNORA7A, SNORA84, SNORA9, SNORD101, SNORD104, SNORD105, SNORD110, SNORD12C, SNORD16, SNORD18A, SNORD1C, SNORD2, SNORD22,
SNORD25, SNORD26, SNORD27, SNORD28, SNORD29, SNORD31, SNORD32A, SNORD34, SNORD35A, SNORD37, SNORD42B, SNORD43, SNORD44, SNORD45A, SNORD45C, SNORD46, SNORD48, SNORD49A, SNORD49B, SNORD50A, SNORD50B, SNORD54, SNORD55, SNORD57, SNORD60,
SNORD68, SNORD74, SNORD75, SNORD76, SNORD77, SNORD83B, SNORD99, SNRPA1, SNRPC, SNRPG, SNX1, SNX17, SNX18, SNX8, SOAT1, SOCS1, SOD2, SON, SPACA9, SPAG7, SPATA33, SPATA4, SPC25, SPCS1, SPEF1,
SPG11, SPG21, SPIRE2, SPNS1, SPPL2A, SPPL2B, SPRYD4, SPSB2, SPTLC1, SPTY2D1, SQLE, SRD5A1, SRFBP1, SRM, SRP54, SRP72, SRPRA, SRRM3, SRSF10, SRSF11, SRSF2, SRSF4, SRSF7, SSB, SSBP1,
SSNA1, SSR4P1, ST6GAL1, STAT5A, STEAP1, STK11IP, STK16, STK40, STMN3, STOML1, STRA13, STRIP1, STUB1, STX6, STXBP4, STYXL1, SUDS3, SUGP1, SUGP2, SUMF1, SUMO3, SUPT4H1, SUPT5H, SUPV3L1, SURF1,
SURF2, SURF6, SUV39H2, SVOP, SWI5, SYF2, SYNCRIP, SYNJ1, SYNRG, SYP, SYS1, SYS1-DBNDD2, SYT5, SYVN1, SZRD1, SZT2, TACC3, TADA3, TAF11, TAF13, TAF1A, TAF1D, TAF3, TAF4B, TAF5,
TAF5L, TAF8, TANGO2, TAOK1, TARS1, TAS1R1, TASOR2, TAX1BP1, TBC1D22A, TBCB, TBK1, TBL3, TBP, TCP1, TCTN2, TEDC2, TEKT4P2, TEN1, TEN1-CDK3, TENT2, TEX14, TFAM, TFAP4, TFB2M, TFIP11,
TFPT, TFRC, TGFB1, TGS1, THADA, THAP2, THAP7, THAP7-AS1, THOC1, THOC6, THOP1, TIGD5, TIGD6, TIMM10, TK1, TKT, TLCD1, TM9SF2, TMA16, TMBIM4, TMED2, TMEM120B, TMEM127, TMEM129, TMEM131L,
TMEM150A, TMEM167B, TMEM181, TMEM186, TMEM198, TMEM203, TMEM208, TMEM222, TMEM223, TMEM250, TMEM41B, TMEM43, TMEM50B, TMEM63B, TMEM64, TMEM68, TMEM79, TMTC3, TNFRSF10A, TNFRSF10A-DT, TNIK, TNPO2, TOLLIP, TOM1, TOM1L2,
TOMM20, TOMM34, TOMM5, TOMM6, TONSL, TOP1, TOP3A, TOR1A, TOR1B, TOR4A, TP53INP1, TPH2, TPRA1, TPTEP1, TRADD, TRAF4, TRAF7, TRAPPC1, TRAPPC12, TRAPPC2L, TRAPPC6B, TRIAP1, TRIM28, TRIM37, TRIM41,
TRIM52, TRIM67, TRIP12, TRIP13, TRIP4, TRMT1, TRMT13, TRMT2A, TRMT44, TRMT61A, TRMT61B, TRMU, TRPC4AP, TRUB2, TSC1, TSC22D2, TSC22D4, TSEN54, TSLIG2, TSN, TSPAN4, TSPOAP1, TSPYL6, TSR1, TSR3,
TSSC4, TSSK6, TSTD2, TTC27, TTC28-AS1, TTC7A, TTF1, TTLL1, TTLL11, TUBA1B, TUBA1C, TUBB6, TUBD1, TUBGCP5, TWNK, TXNDC5, TYMS, TYMSOS, UAP1, UBA52, UBAC1, UBAC2, UBAC2-AS1, UBC, UBE2G2,
UBE2I, UBE2L3, UBE2Q1, UBE3D, UBFD1, UBIAD1, UBL5, UBL7, UBN2, UBQLN4, UBR3, UBXN1, UBXN10, UCKL1, UFD1, UFSP1, UFSP2, UGGT1, UHRF2, ULK1, ULK3, ULK4, UNC13A, UNC13D, UNG,
UQCC6, UQCR11, URB1, URB1-DT, URB2, URM1, UROD, USF2, USP14, USP15, USP16, USP2, USP20, USP3, USP30, USP32, USP47, UTP11, UTP15, UTP18, UTP20, UTP23, UTP25, UTP4, UVRAG,
VAC14, VAMP3, VAMP4, VASP, VAT1, VCPIP1, VGF, VKORC1L1, VMA12, VMA22, VPS11, VPS18, VPS26A, VPS26C, VPS28, VPS33A, VPS35, VPS37A, VPS41, VPS45, VPS50, VPS53, VPS72, VTA1, VWDE,
WASHC2A, WASHC2C, WASHC5, WBP4, WDFY1, WDPCP, WDR1, WDR12, WDR26, WDR27, WDR3, WDR36, WDR37, WDR4, WDR43, WDR45B, WDR55, WDR73, WDR74, WDR77, WDR81, WDR83OS, WEE1, WFDC3, WIPI1,
WWP2, XAB2, XKR7, XPO1, XPO4, XPO5, XRCC2, XRN1, XYLB, YARS1, YBX1, YBX3, YDJC, YES1, YIF1A, YKT6, YPEL3, YRDC, YTHDF2, ZBED11, ZBTB11, ZBTB17, ZBTB24, ZBTB37, ZBTB45,
ZBTB49, ZC3H10, ZC3H12A, ZC3H18, ZC3H7B, ZC3HC1, ZCCHC2, ZCCHC4, ZCCHC9, ZCWPW1, ZDHHC24, ZDHHC3, ZFAND1, ZFAND2A, ZFAS1, ZFC3H1, ZFP36L2, ZFP91, ZFP91-CNTF, ZFPL1, ZFPM1, ZFYVE1, ZFYVE28, ZGPAT, ZHX1,
ZHX1-C8orf76, ZKSCAN5, ZKSCAN8, ZMPSTE24, ZNF142, ZNF146, ZNF200, ZNF202, ZNF23, ZNF239, ZNF26, ZNF263, ZNF280B, ZNF282, ZNF3, ZNF324B, ZNF341, ZNF35, ZNF367, ZNF396, ZNF408, ZNF426, ZNF446, ZNF451, ZNF460,
ZNF485, ZNF496, ZNF497, ZNF507, ZNF513, ZNF557, ZNF565, ZNF581, ZNF593, ZNF594, ZNF595, ZNF622, ZNF696, ZNF7, ZNF706, ZNF718, ZNF721, ZNF76, ZNF766, ZNF767P, ZNF768, ZNF777, ZNF778, ZNF783, ZNF789,
ZNF816, ZNF816-ZNF321P, ZNF837, ZNFX1, ZNHIT2, ZNHIT3, ZNRD2, ZNRF2P1, ZNRF2P2, ZPR1, ZSCAN2, ZSCAN21, ZSWIM8, ZWILCH, ZYX, ZZEF1

Set: SIN3A_K562_hg19_1
